Organism: Danio rerio
Source: FishEnrichr library GO Biological Process 2018
Set type: genes annotated to a Gene Ontology biological process

Genes (21):
- adora2b (adenosine A2b receptor)
- cdca7a (cell division cycle associated 7a)
- crhb (corticotropin releasing hormone b)
- dld (deltaD)
- dnmt3bb
- f11r.1 (F11 receptor, tandem duplicate 1)
- fgf10a (fibroblast growth factor 10a)
- fgfr2 (fibroblast growth factor receptor 2)
- fgfr3 (fibroblast growth factor receptor 3)
- fgfr4 (fibroblast growth factor receptor 4)
- mettl3 (methyltransferase like 3)
- nr3c1 (nuclear receptor subfamily 3, group C, member 1 (glucocorticoid receptor))
- nudt21 (nudix hydrolase 21)
- pomca (proopiomelanocortin a)
- pomcb (proopiomelanocortin b)
- rbm24a (RNA binding motif protein 24a)
- tph1a (tryptophan hydroxylase 1 (tryptophan 5-monooxygenase) a)
- tph1b (tryptophan hydroxylase 1b)
- tph2 (tryptophan hydroxylase 2 (tryptophan 5-monooxygenase))
- wnt16 (wingless-type MMTV integration site family, member 16)
- ythdf2 (YTH N6-methyladenosine RNA binding protein F2)

Set: regulation of stem cell differentiation (GO:2000736)
